Organism: Caenorhabditis elegans
Source: WormEnrichr library Phenotypes WormBase 2018
Set type: genes associated with a phenotype

Genes (1473):
ccb-1, ptc-3, epi-1, nlp-15, rsa-1, syf-2, ubc-12, cyp-42A1, egl-13, unc-53, cdk-12, lin-29, rnp-6, F13B12.1, dnj-22, sec-20, ace-2, Y55D5A.1, attf-6, acr-10, src-1, ndc-80, pap-1, tac-1, eas-1,
rab-3, gck-4, unc-1, F49B2.6, cogc-4, his-52, nkb-1, F49C12.11, arp-1, unc-8, H14N18.4, smk-1, pfd-5, ptr-11, ehs-1, bus-24, unc-108, cua-1, jkk-1, utx-1, ints-8, C50F4.6, F10E9.7, ddx-23, ekl-6,
srh-291, gtnt-12, stu-8, nsf-1, ZK632.2, F57B9.3, hbl-1, noah-2, bet-1, lsy-12, Y47G6A.30, rog-1, F10D11.6, syx-5, spe-45, bir-1, cst-2, atrn-1, rnr-1, ddb-1, srd-16, dkf-1, crb-1, emb-17, let-767,
gmd-2, cytb-5.1, fnta-1, F54F2.7, oaz-1, epn-1, unc-30, M03F4.6, let-355, dxbp-1, npl-4.2, cel-1, vgln-1, abce-1, Y77E11A.7, cls-2, gas-1, D1069.3, adn-1, lin-16, abhd-5.2, pdi-2, ptc-2, srh-189, Y56A3A.28,
capg-2, C01B10.11, grd-2, rpt-6, rps-10, lron-9, cam-1, Y49E10.7, tni-1, ftr-1, mig-15, denn-4, ttc-4, ubc-9, mud-1, gar-1, ugt-59, orc-1, clu-1, ptr-22, usp-5, smd-1, mdt-10, syf-3, F07E5.5,
gei-13, unc-51, unc-23, chpf-1, rae-1, prp-8, vab-15, sec-8, lrp-1, unc-87, wrt-1, unc-10, nlp-55, Y79H2A.3, ect-2, egl-24, F56F11.4, sre-6, mogs-1, let-70, cct-6, E02D9.1, apm-1, rpn-9, unc-25,
apg-1, tni-3, dab-1, hil-1, T04G9.4, pafo-1, acr-14, tsp-18, cest-13, hmgs-1, slc-9B.1, mog-7, tct-1, unc-29, F21H12.3, egl-8, F49C12.12, taf-4, sds-22, F34H10.1, tmed-4, sma-1, his-35, madd-2, klp-7,
adss-1, unc-26, sftb-2, pnk-4, eif-1.A, T18D3.6, qua-1, ptr-1, arx-3, F33E11.3, lin-9, lsy-22, spc-1, lmn-1, sec-6, gsa-1, kbp-1, dsc-4, ppm-2, C04B4.2, unc-2, copa-1, act-4, gsp-2, gcy-34,
nhr-67, zyg-1, grd-4, unc-85, ucr-2.3, hpo-18, twk-18, col-103, unc-73, B0395.3, tba-1, lin-31, ula-1, let-49, his-14, F36A2.3, srf-8, mbk-1, smc-4, psf-1, pmt-1, D1046.2, mir-4932, mom-5, unc-112,
stu-3, asns-1, str-245, knl-3, ncx-9, mlc-2, str-81, sqv-2, F55A12.14, stu-2, lsm-6, C09D4.3, cyd-1, act-2, sri-59, ned-8, lin-4, srt-60, dsh-2, K09E4.1, unc-79, mup-2, unc-38, tmed-12, col-3,
ceh-13, mus-101, nmt-1, F53G12.18, div-1, C09D4.1, lin-40, Y37D8A.16, his-12, act-3, bar-1, ifc-2, ZK637.18, spcs-1, sym-4, vha-3, lin-11, unc-60, slc-25A51, mlc-3, let-60, F33H2.8, F59G1.13, unc-24, mlt-7,
tfg-1, unc-68, Y19D2B.1, mlc-1, T20D3.6, vab-8, sams-1, nhr-40, F31C3.6, plrg-1, let-653, Y45F3A.6, hsp-110, hsf-2, tag-234, Y52B11B.1, F53E2.2, hmgr-1, nhr-49, mgrn-1, mltn-5, pat-4, nxt-1, grd-10, utp-20,
mrpl-4, ccr-4, unc-74, smg-8, B0250.3, ran-1, D2096.12, cpf-1, unc-7, Y49E10.4, nekl-2, ykt-6, mca-3, rtfo-1, fat-7, col-166, mboa-1, R08F11.1, che-2, let-413, cul-5, nasp-2, hsp-3, npp-3, alg-1,
dlc-1, ampd-1, arp-11, pole-1, mlt-3, dlst-1, aptf-3, F13E6.2, gkow-1, K09C6.8, lgc-46, lpr-3, Y69H2.3, gtf-2H2C, tcer-1, mua-3, skr-18, K05C4.2, czw-1, cdc-48.2, tmem-131, C46H11.6, dpy-13, pcca-1, F53F1.2,
ifb-1, T19B10.2, pat-2, nhr-25, F54D5.5, Y75B8A.37, rbm-34, ptr-16, qid-6, unc-94, mdt-15, col-114, E03H4.8, smgl-1, R05D3.8, pha-4, sli-1, unc-37, exc-4, unc-64, B0250.7, ceh-20, ssl-1, dyb-1, nas-36,
Y61A9LA.5, T14B4.19, fbf-2, grd-5, pcyt-1, eif-1, dyn-1, clec-64, pqn-83, acy-2, ipgm-1, icd-2, emb-11, gex-3, mca-1, tbx-2, top-1, F53B2.1, skr-1, dpy-8, let-526, his-4, cpr-9, F54C9.9, unc-46,
wwp-1, rab-1, unc-65, smgl-2, Y51H7C.9, F59B1.8, F35C8.8, unc-63, csn-4, lev-9, grd-13, ptr-21, srz-80, cpl-1, nhr-253, cdh-1, unc-49, C27D6.3, ldb-1, ptr-12, pas-6, Y55F3BR.1, lgc-54, lin-59, F58F6.5,
eif-3.G, F44E5.1, wrt-3, egl-20, hsf-1, epc-1, imp-2, unc-120, C24H12.9, mag-1, C36E6.2, pbs-1, cyk-1, syd-2, zyx-1, cyh-1, met-1, trr-1, bud-31, C30G4.2, syd-1, dhcr-7, srd-42, let-92, R10D12.10,
C50E3.15, grd-8, ran-5, pdk-1, col-34, hpo-8, abc-1, fat-3, ref-1, mut-14, apc-10, klf-2, sru-10, Y45F10C.1, hsp-1, pqn-96, chtb-1, paa-1, F37B12.3, sas-4, hlh-1, erl-1, col-97, inx-12, mog-5,
let-504, dnj-8, wrt-10, ham-3, evl-14, col-170, C06G1.1, pod-2, K10G9.2, ufd-2, mlt-11, cdc-37, exoc-8, lpr-4, wve-1, bcl-11, his-26, rpl-8, ehbp-1, rol-3, his-3, unc-59, B0495.7, bckd-1B, ZK1240.1,
best-24, pfd-2, Y55F3BL.6, C13A2.8, unc-82, eff-1, gtf-2E2, C08F8.10, rsr-1, C32D5.12, subs-4, nekl-3, ppk-1, pabp-2, rpa-2, unc-84, nfi-1, C16A11.4, aars-2, eif-4A3, mau-1, inf-1, cdc-42, ZC262.7, wrt-2,
cdk-1, elb-1, kcc-1, rac-3, mel-28, B0035.15, C50E3.12, orc-5, pqn-59, mltn-4, cdt-1, fbxa-111, col-154, tbx-33, F17E9.14, rpl-17, athp-2, dpy-11, his-17, egl-35, his-18, kin-10, ostd-1, prcc-1, sri-61,
eif-3.B, mdt-28, ntl-2.1, unc-129, sas-6, Y67A10A.3, C49A1.11, aakg-5, Y39E4B.13, pmlr-1, his-51, bus-8, deg-3, mig-12, wars-1, gsk-3, F55A12.12, ceh-32, dpy-18, rac-2, crn-1, arf-1, aco-2, gei-18, T08B2.11,
arf-5, F39G3.5, cpx-1, dmd-5, idha-1, eef-1A.2, mtm-3, unc-115, prp-6, rnp-5, tmem-39, sre-56, let-711, end-1, orc-2, csq-1, vps-16, etr-1, aly-2, mup-4, tnt-2, aha-1, F56B3.4, his-43, unc-15,
nstp-3, cki-1, ZC317.1, algn-10, unc-103, sdz-30, F59G1.12, elpc-2, lev-1, T26A8.4, kin-20, sem-5, vps-4, vap-1, unc-101, cyl-1, fax-1, tbcd-1, ZK1127.4, lam-1, mnm-6, Y51H7C.41, snpc-4, bli-4, gbf-1,
let-522, imb-2, pry-1, C27D6.1, B0207.6, lin-66, age-1, str-161, ceh-16, mnp-1, ints-5, rfc-3, eif-2gamma, col-169, unc-18, lin-42, srg-69, ego-3, unc-95, mcm-7, unc-44, rack-1, F53B6.4, unc-27, ref-2,
sri-55, dcp-66, F35A5.5, nath-10, Y48G1C.8, itr-1, unc-71, hnd-1, rpb-3, sys-1, dpl-1, rbm-22, bcas-2, lon-2, prp-17, unc-16, sqt-3, tat-5, rsp-4, mdf-1, pnp-1, col-35, col-157, cdk-9, mdf-2,
sax-3, rbm-25, mrps-14, tag-30, aph-1, lis-1, his-27, C15C6.3, cogc-1, Y55F3BL.4, unc-77, his-7, stu-14, cdc-48.1, pigb-1, ekl-7, T25G3.3, Y53H1C.3, eftu-2, rfl-1, emb-9, aldo-2, ric-7, gsy-1, pbs-5,
him-10, Y105E8B.10, tax-6, vab-7, rsp-5, egl-15, Y111B2A.1, ncbp-1, str-240, ada-2, npp-20, peb-1, lido-11, his-39, pbs-3, ima-3, fln-2, C06A1.3, rme-8, ptr-4, unc-70, pyr-1, T10B5.3, F25H2.4, dcr-1,
pqn-92, unc-47, B0310.6, his-67, lsm-4, npr-3, daf-2, col-125, stt-3, his-48, his-54, zfh-2, Y111B2A.25, lin-23, unc-97, orc-4, exc-6, smc-3, mau-4, T21B10.3, gex-2, spcs-2, unc-9, sep-1, ZC196.8,
vps-32.2, odd-2, R13A1.10, F35H10.5, exc-12, sdz-24, uaf-2, hda-2, rsp-8, unc-52, sri-58, sir-2.1, C50F4.12, pcdr-1, K08D12.3, dig-1, K08C9.7, dpy-7, ric-3, vab-23, copg-1, fbn-1, rsp-7, mltn-3, Y48B6A.13,
his-6, npr-34, kin-18, acs-4, prpf-4, unc-75, dbr-1, mdt-9, sup-26, sptf-3, spe-49, ceh-6, ostb-1, mum-1, C15A11.2, mrck-1, alp-1, pas-1, ZC373.5, R07E5.7, col-94, hgrs-1, F49C5.3, dpy-3, apl-1,
wrt-5, rps-26, his-29, pole-2, rbbp-5, pan-1, rhgf-3, dre-1, hmp-2, cct-5, mum-3, K09C6.7, osr-1, C46G7.1, snf-6, bud-13, math-21, lin-14, egal-1, Y56A3A.2, his-66, mau-7, dpy-10, apr-1, his-58,
C32H11.3, moc-5, glb-12, arx-7, K01A6.4, pat-6, R10H10.7, sec-62, eif-3.D, dpy-28, dpy-9, spd-2, his-22, jnk-1, nra-2, grd-12, lin-17, unc-14, F47G6.3, Y62E10A.23, srf-4, rfc-2, Y47G6A.18, C07D8.6, C36B1.14,
F52B5.2, mtr-4, his-2, sap-49, taf-1, F55C12.19, mua-6, bli-5, Y48E1B.3, C26B9.3, btbd-10, sox-2, ard-1, gpr-1, unc-62, icd-1, pash-1, prp-31, tads-1, rbx-1, Y49E10.21, ptr-2, kle-2, sor-1, lbp-5,
bus-3, dnj-1, ctps-1, 21ur-12960, W03C9.5, ccar-1, unc-6, pfn-1, math-50, his-53, hpo-41, wdr-23, K12C11.1, cpd-1, ufd-1, dao-5, nlp-3, cogc-3, fbxa-110, col-139, unc-104, gsto-1, Y11D7A.16, sup-9, unc-32,
pbs-6, sams-4, gtf-2H1, mom-1, gen-1, gpa-12, fat-6, gtf-2E1, F02D8.1, dpy-4, mps-1, ina-1, ptr-23, emb-8, col-168, Y34D9A.3, his-19, Y4C6B.2, uba-2, zfp-1, hsp-2, F31F4.1, aex-5, gpb-1, unc-119,
cdk-4, leo-1, bus-17, lin-44, D2024.5, snap-1, asd-2, pas-5, rsp-3, syx-18, coh-1, puf-9, C24D10.4, aspm-1, T04C9.3, F32H2.6, inx-13, unc-13, col-110, vps-26, saps-1, unc-5, R12C12.8, math-31, unc-31,
unc-89, cri-3, his-31, vps-35, let-607, cyb-2.1, txdc-9, cacn-1, wrt-4, sle-1, let-502, coq-1, alh-6, col-117, glb-23, ain-1, R02D5.10, clec-119, erm-1, tgs-1, prmt-1, sec-3, bicd-1, vab-10, rnh-1.0,
bath-35, B0513.6, unc-36, tiar-1, F57B10.8, dpy-27, vps-24, ptr-6, npp-21, egl-18, erfa-1, vha-20, lin-49, aex-6, ubl-5, F32A11.1, frh-1, dnbp-1, wapl-1, adt-2, sftb-1, mec-7, ptr-8, C27C7.5, pkc-2,
gogo-1, col-167, mvk-1, bec-1, sad-1, nog-1, tpst-1, C46A5.1, rsp-6, usp-50, fkb-6, dpy-22, prp-19, lsy-2, F52E1.12, rps-19, snr-7, his-41, let-2, rfp-1, T20B12.3, skr-2, pfs-2, dpy-2, cdk-2,
Y87G2A.1, R13D7.5, act-1, ruvb-2, hmr-1, unc-93, ttbk-7, egl-45, hasp-2, scc-3, stu-11, eps-8, col-122, hda-4, bbln-1, prx-19, nsy-4, trpp-8, sfa-1, cuti-1, W06A7.2, Y49E10.8, E03H4.2, marc-2, pbs-7,
sams-5, snr-6, osm-7, sptl-1, C44C1.1, nlp-2, smn-1, cdt-2, ptr-20, duox-2, ints-2, F26A10.2, dpy-23, dnsn-1, mig-2, dcn-1, his-40, trd-1, apa-2, F47B7.2, crt-1, C14C10.2, htz-1, T02G5.7, sams-3,
pax-3, grd-7, trap-4, abi-1, grd-3, cst-1, taf-9, guk-1, F31E8.6, pfd-6, nap-1, B0511.12, mdt-26, npr-25, sft-4, ddx-15, ztf-8, cus-2, vha-4, unc-11, F53F8.3, mop-25.2, evl-20, asp-5, Y65B4A.2,
dnj-23, unc-96, lin-12, nhr-23, pros-1, rba-1, hlh-13, nhr-2, Y53G8AM.6, M57.2, rbm-39, unc-4, calu-1, his-49, unc-55, stu-9, unc-61, unc-17, kin-2, ric-8, mau-8, unc-40, alh-7, pas-3, xpo-1,
W06E11.1, snr-4, pdi-6, fcho-1, unc-22, him-4, bli-3, ddx-46, tag-151, prp-4, C03A7.2, cct-7, repo-1, bltp-3B, ZK688.9, inos-1, ztf-11, rho-1, mex-6, bub-1, unc-42, syd-9, stu-10, nlp-7, unc-45,
C50F4.4, taf-10, rhi-1, Y65B4BL.3, parn-1, tba-4, exc-5, ccpp-1, nhx-2, col-98, ttr-47, his-10, bli-1, stc-1, F54D12.4, ceh-43, ssq-2, dad-1, sams-2, Y102A5C.35, cfim-2, srf-9, sir-2.3, stu-15, lam-3,
unc-98, C37H5.5, egl-27, emb-4, mdt-18, inx-3, egg-6, acn-1, F59G1.4, hmg-4, ptp-2, mdt-17, cla-1, did-2, let-4, let-381, dop-1, unc-20, ints-6, rhgf-1, sqv-6, grd-14, clsp-1, F09E5.11, wrt-7,
unc-43, tin-10, vha-12, aex-1, erfa-3, unc-3, ptr-13, sma-4, ekl-4, dct-11, ptc-1, eif-2Bdelta, pfd-1, pccb-1, vps-28, stu-12, mesp-1, C40H5.8, dld-1, twk-31, rsp-1, grdn-1, sqst-5, cccp-1, baf-1,
K04C2.8, srpa-72, ruvb-1, snu-66, usp-48, soap-1, col-44, lev-8, rsa-2, F23F1.5, T04F3.1, cha-1, vps-20, R02D5.3, klf-3, F38H4.5, npl-4.1, vha-9, pat-9, dcap-1, pbrm-1, T28D9.11, eya-1, mig-14, pas-4,
bli-2, cyk-4, mum-2, spd-1, xrn-2, lpin-1, air-2, scc-2, Y57G11C.31, clec-1, ttbk-8.1, lin-5, rol-6, snt-1, unc-34, clr-1, tag-297, csnk-1, unc-69, agef-1, 21ur-15508, his-20, ribo-1, rheb-1, him-1,
egl-46, icln-1, kbp-3, nud-1, ins-33, sluh-7, lam-2, hmg-3, F53B2.10, stip-1, wts-1, pold-2, F56B3.2, ccnk-1, acr-16, hog-1, C27F2.10, ints-7, tom-1, Y73E7A.8, fah-1, sand-1, nhx-1, cyp-13A4, cash-1,
ZK1128.3, cye-1, gmap-1, unc-86, lin-39, aly-1, unc-41, rnp-4, capg-1, Y82E9BR.10, rig-4, mlt-9, C35D10.6, uri-1, sec-10, eif-3.H, cdgs-1, pdfr-1, gpr-2, nlp-12, sel-9, lir-1, unc-39, aps-1, wrt-6,
algn-11, mca-2, Y53C10A.15, Y113G7A.2, oac-46, nstp-10, Y39E4B.6, glf-1, chn-1, unc-50, cav-1, gsox-1, ajm-1, F59G1.10, adsl-1, gakh-1, zyg-8, myrf-1, enpl-1, lin-3, noah-1, xpo-2, clec-41, dli-1, Y27F2A.11,
ifa-3, ahcy-1, vps-34, unc-33, Y75B8A.41, vps-37, rml-4, lin-41, tlf-1, cox-6C, col-177, cyp-23A1, cyb-2.2, exc-13, unc-78, mec-14, mig-6, unc-128, cct-8, sdc-2, col-155, mig-10, cah-4, C03B1.2, tin-9.1,
col-93, Y17G7B.18, Y53F4B.6, snb-1, ptr-5, D2045.9, col-92, his-8, sri-62, unc-105, usp-39, use-1, prp-9, suox-1, vha-5, mlt-8, psf-2, hlh-2, unc-54, xbp-1, attf-3, C39F7.1, sec-12, blmp-1, cul-4,
sars-1, zmp-2, sur-6, acr-2, unc-57, npp-2, arx-2, tag-343, epg-5, chk-1, his-37, unc-116, gon-1, his-16, ZK262.8, mab-24, pat-3, lpr-5, C47E12.2, ngn-1, nmy-1, elt-2, pbs-2, set-1, elt-1,
npr-2, aly-3, mlt-10, emc-2, his-34, lev-10, mau-3, unc-76, hrpu-1, gut-2, iff-2, thoc-2, pxl-1, grd-9, psf-3, sec-24.2, bus-8A, patr-1, hid-1, rfth-1, ppfr-4, tln-1, F13C5.2, Y46G5A.6, clp-1,
cope-1, his-21, mdt-21, rpia-1, cfim-1, goa-1, scc-1, F47G4.14, unc-122, sart-3, chs-2, ran-4, fbf-1, jph-1, C07D8.2, ints-4, lev-11, mdt-30, ptr-14, myo-3, his-74, nck-1, rab-7

Set: locomotion variant WBPhenotype:0000643
